Organism: Mus musculus
Source: miEAA, GO Annotations indirect mature

microRNAs (2):
mmu-miR-335-5p, mmu-miR-129-5p

microRNA set: complement activation, alternative pathway (GO:0006957)
